Fc receptor mediated inhibitory signaling pathway
Macaca mulatta, Gene Ontology annotations

The series of molecular signals generated as a consequence of the binding of the Fc portion of an immunoglobulin by an Fc receptor capable of inhibiting an immune effector process contributing to an immune response. The Fc portion of an immunoglobulin is its C-terminal constant region.

Identifier: GO:0002774
Synonyms: Fc receptor mediated inhibitory signalling pathway; Fc-receptor mediated inhibitory signaling pathway
Parent terms: is a immune response-inhibiting cell surface receptor signaling pathway
Aspect: biological process
Evidence codes: ISS sequence or structural similarity

Genes annotated directly (1):
- LILRB1 (leukocyte immunoglobulin like receptor B1): involved in, ISS
